Organism: Homo sapiens
Source: DISEASES (Jensen lab), knowledge channel; confidence from 1 to 5

Genes annotated directly (1):
- SLC19A2 (solute carrier family 19 member 2): confidence 5, MedlinePlus

Term: thiamine-responsive megaloblastic anemia syndrome
A syndrome that is characterized by megaloblastic anemia, non-type I diabetes mellitus, and sensorineural deafness where the anemia and sometimes diabetes is repsonsive to high doses of thiamine, and that has material basis in homozygous mutation in the solute carrier family 19 member 2 (SLC19A2) gene on chromosome 1q24.
Identifier: DOID:0090117
Synonyms: Abboud syndrome; Rogers syndrome; SLC19A2-RELATED CONDITION; thiamine metabolism dysfunction syndrome 1; thiamine metabolism dysfunction syndrome 1 (megaloblastic anemia, diabetes mellitus, and deafness type); thiamine-responsive anaemia syndrome
Parent terms: is a autosomal recessive disease; is a thiamine deficiency disease; is a sensorineural hearing loss; is a megaloblastic anemia; is a syndrome; is a diabetes mellitus
